# Short Frontal Bone MP:0004380

Organism: Mus musculus
Source: Enrichr library MGI Mammalian Phenotype Level 4 2024
Set type: genes associated with a phenotype
Resource: http://www.informatics.jax.org/

Genes (11):
- Rps6ka3 (ribosomal protein S6 kinase A3)
- Bmp4 (bone morphogenetic protein 4)
- Tmco1 (transmembrane and coiled-coil domains 1)
- THUMPD3-AS1
- B3glct (beta-3-glucosyltransferase)
- Alkbh1 (alkB homolog 1, histone H2A dioxygenase)
- Ankrd11 (ankyrin repeat domain 11)
- Crkl (Crk like proto-oncogene, adaptor protein)
- Slc10a7 (solute carrier family 10 (sodium/bile acid cotransporter family), member 7)
- Phex (phosphate regulating endopeptidase homolog, X-linked)
- Fgfr3 (fibroblast growth factor receptor 3)
